Organism: Drosophila melanogaster
Source: Gene Ontology annotations
Aspect: biological process
Evidence codes: IBA biological aspect of ancestor; IGI genetic interaction; IMP mutant phenotype

Genes annotated directly (8):
- dco (discs overgrown): involved in, IGI with Nek2 PMID:23583758
- Vps35 (Vacuolar protein sorting 35): involved in, IMP PMID:18160348
- Dyrk2 (Dual-specificity tyrosine phosphorylation-regulated kinase 2): involved in, IMP PMID:23583758
- ohgt (ohgata): involved in, IMP PMID:34489457; IBA
- wls (wntless): involved in, IMP PMID:16678095; IMP PMID:16678096; IMP PMID:17108000; IMP PMID:18193037
- ATP6AP2 (ATPase H+ transporting accessory protein 2): involved in, IBA
- Sulf1 (Sulfated): involved in, IBA
- dlp (dally-like): involved in, IMP (occurs in extracellular region) PMID:19853561

Further genes annotated to more specific terms (56):
Usp47 Nek2 Eip63E Tnks ebd1 Pp1alpha-96A ewg apolpp Wnk ctrip pont spen nej CG9962 RpS12 nkd tws hyd dx Diap1 CG18467 Pp1-87B CtBP Kap3 Swim
Usp8 Oseg4 mir-315 Plc21C rempA Nulp1 Rnf146 CG9062 CG2577 kto Usp12-46 Cow skd mts Ssdp CycY hyx sona dally CG6420 Oseg1 Klp64D flw trbd IFT43
gish Gint3 CG12147 Hipk peg nito

GO term: positive regulation of Wnt signaling pathway
Any process that activates or increases the frequency, rate or extent of Wnt signal transduction.
Identifier: GO:0030177
Synonyms: positive regulation of frizzled signaling pathway; positive regulation of frizzled signalling pathway; positive regulation of Wnt receptor signaling pathway; positive regulation of Wnt receptor signalling pathway; positive regulation of Wnt-activated signaling pathway; up regulation of frizzled signaling pathway
Parent terms: is a positive regulation of signal transduction; is a regulation of Wnt signaling pathway
Regulates: positively regulates Wnt signaling pathway
Child terms with annotated genes: positive regulation of canonical Wnt signaling pathway (58)
